mRNA cleavage stimulating factor complex
Rattus norvegicus, Gene Ontology annotations

A protein complex required for mRNA cleavage but not for poly(A) addition.

Identifier: GO:0005848
Parent terms: is a mRNA cleavage factor complex
Aspect: cellular component
Evidence codes: IBA biological aspect of ancestor; IEA electronic annotation; ISO sequence orthology

Genes annotated directly (3):
- Cstf1 (cleavage stimulation factor subunit 1): part of, IEA; IBA; ISO
- Cstf3 (cleavage stimulation factor subunit 3): part of, IBA; IEA; ISO
- Cstf2 (cleavage stimulation factor subunit 2): part of, IEA; ISO
